Organism: Arabidopsis thaliana
Source: Gene Ontology annotations
Aspect: biological process
Evidence codes: IEP expression pattern

Genes annotated directly (9):
- AT4G17670 (senescence-associated family protein (DUF581)): involved in, IEP PMID:26442059
- AT1G53885 (linoleate 9S-lipoxygenase-4 protein, putative (DUF581)): involved in, IEP PMID:26442059
- AT5G47060 (hypothetical protein (DUF581)): involved in, IEP PMID:26442059
- AT5G20700 (senescence-associated family protein, putative (DUF581)): involved in, IEP PMID:26442059
- AT1G19200 (cyclin-dependent kinase, putative (DUF581)): involved in, IEP PMID:26442059
- AT3G63210 (mediator of aba-regulated dormancy protein (DUF581)): involved in, IEP PMID:26442059
- AT1G22160 (senescence-associated family protein (DUF581)): involved in, IEP PMID:26442059
- AT4G39795 (hypothetical protein (DUF581)): involved in, IEP PMID:26442059
- AT1G53903 (linoleate 9S-lipoxygenase-4 protein, putative (DUF581)): involved in, IEP PMID:26442059

GO term: response to mannose
Any process that results in a change in state or activity of a cell or an organism (in terms of movement, secretion, enzyme production, gene expression, etc.) as a result of a mannose stimulus.
Identifier: GO:1905582
Parent terms: is a response to hexose
